# PD227686

Organism: Homo sapiens
Source: Probes & Drugs

Targets (6):
- KMT2A (lysine methyltransferase 2A): biochemical pActivity 4.95
- LMNA (lamin A/C): biochemical pActivity 4.85
- MAPT (microtubule associated protein tau): biochemical pActivity 5.1
- MEN1 (menin 1): biochemical pActivity 4.95
- RORC (RAR related orphan receptor C): biochemical pActivity 4.62
- SMN1 (survival of motor neuron 1, telomeric): biochemical pActivity 6.1
